KIAA1143
Homo sapiens, Enrichr library BioPlex 2017

Set type: proteins that physically interact with the named protein or belong to its complex
Resource: http://bioplex.hms.harvard.edu/

Genes (25):
CDC5L, EAPP, BUD31, WDR83, AAR2, ECD, GPATCH1, ISY1, AQR, PPIE, CDC40, SNW1, CRNKL1, RBM22, ZNHIT2, DHX35, C1orf162, XAB2, CCDC12, PAXBP1, BTBD9, PRPF8, SNRNP200, PRPF6, FGB
